Organism: Homo sapiens
Source: miEAA, miRTarBase mature

microRNAs (23):
hsa-miR-519a-3p, hsa-miR-7853-5p, hsa-miR-105-5p, hsa-miR-519c-3p, hsa-miR-130a-3p, hsa-miR-4295, hsa-miR-130b-3p, hsa-miR-3666, hsa-miR-186-5p, hsa-miR-6771-3p, hsa-miR-301a-3p, hsa-miR-454-3p, hsa-miR-4729, hsa-miR-301b-3p, hsa-miR-519b-3p, hsa-miR-1283, hsa-miR-4795-5p, hsa-miR-548av-3p, hsa-miR-5696, hsa-miR-4694-3p, hsa-miR-548g-3p, hsa-miR-3616-5p, hsa-miR-573

microRNA set: RAG1
